GO term: signal transduction
Species: Arabidopsis thaliana
Database: Gene Ontology annotations
Description: The cellular process in which a signal is conveyed to trigger a change in the activity or state of a cell. Signal transduction begins with reception of a signal (e.g. a ligand binding to a receptor or receptor activation by a stimulus such as light), or for signal transduction in the absence of ligand, signal-withdrawal or the activity of a constitutively active receptor. Signal transduction ends with regulation of a downstream cellular process, e.g. regulation of transcription or regulation of a metabolic process. Signal transduction covers signaling from receptors located on the surface of the cell and signaling via molecules located within the cell. For signaling between cells, signal transduction is restricted to events at and within the receiving cell.
Identifier: GO:0007165
Parent terms: is a cellular process; is a regulation of cellular process; part of cell communication; part of signaling; part of cellular response to stimulus
Child terms with annotated genes: immune response-regulating signaling pathway (65); cell surface receptor signaling pathway (203); G protein-coupled receptor signaling pathway (26); phototransduction (20); hormone-mediated signaling pathway (549); carbohydrate mediated signaling (42); salicylic acid mediated signaling pathway (50); red or far-red light signaling pathway (74); intracellular signal transduction (549); hydrogen peroxide mediated signaling pathway (2); sphingolipid mediated signaling pathway (1); extracellular ATP signaling (8)
Aspect: biological process
Further genes annotated only to more specific terms: 1080
Evidence codes: IBA biological aspect of ancestor; IC inferred by curator; IDA direct assay; IEA electronic annotation; IEP expression pattern; IMP mutant phenotype; ISS sequence or structural similarity; TAS traceable author statement

Genes annotated directly (130):
- ABP1 (endoplasmic reticulum auxin binding protein 1): involved in, IMP PMID:38128538
- ADK1: acts upstream of or within, TAS PMID:7527390 | involved in, IBA
- AT1G03440 (Leucine-rich repeat (LRR) family protein): acts upstream of or within, IC PMID:11751054
- AT1G13230 (Leucine-rich repeat (LRR) family protein): acts upstream of or within, IC PMID:11751054
- AT1G13910 (Leucine-rich repeat (LRR) family protein): acts upstream of or within, IC PMID:11751054
- AT1G33590 (Leucine-rich repeat (LRR) family protein): acts upstream of or within, IC PMID:11751054
- AT1G33600 (Leucine-rich repeat (LRR) family protein): acts upstream of or within, IC PMID:11751054
- AT1G33610 (Leucine-rich repeat (LRR) family protein): acts upstream of or within, IC PMID:11751054
- AT1G33670 (Leucine-rich repeat (LRR) family protein): acts upstream of or within, IC PMID:11751054
- AT1G47370 (Toll-Interleukin-Resistance (TIR) domain family protein): involved in, IMP PMID:35597242; IEA; IBA
- AT1G47885 (Ribonuclease inhibitor): acts upstream of or within, IC PMID:11751054
- AT1G68780 (RNI-like superfamily protein): acts upstream of or within, IC PMID:11751054
- AT1G79570 (kinase superfamily with octicosapeptide/Phox/Bem1p domain-containing protein): involved in, IMP PMID:38128538; IBA; IEA
- AT2G15320 (Leucine-rich repeat (LRR) family protein): acts upstream of or within, IC PMID:11751054
- AT2G19780 (Leucine-rich repeat (LRR) family protein): acts upstream of or within, IC PMID:11751054
- AT2G34930 (disease resistance family protein / LRR family protein): acts upstream of or within, IC PMID:11751054 | involved in, IEA
- AT2G35050 (kinase superfamily with octicosapeptide/Phox/Bem1p domain-containing protein): involved in, IMP PMID:38128538; IBA; IEA
- AT3G01300 (Protein kinase superfamily protein): involved in, IMP PMID:34935965
- AT3G05990 (Leucine-rich repeat (LRR) family protein): acts upstream of or within, IC PMID:11751054
- AT3G15410 (Leucine-rich repeat (LRR) family protein): acts upstream of or within, IC PMID:11751054
- AT3G17640 (Leucine-rich repeat (LRR) family protein): acts upstream of or within, IC PMID:11751054
- AT3G20820 (Leucine-rich repeat (LRR) family protein): acts upstream of or within, IC PMID:11751054
- AT3G25670 (Leucine-rich repeat (LRR) family protein): acts upstream of or within, IC PMID:11751054
- AT3G28690 (Protein kinase superfamily protein): involved in, IMP PMID:34935965
- AT3G43740 (Leucine-rich repeat (LRR) family protein): acts upstream of or within, IC PMID:11751054
- AT3G59510 (Leucine-rich repeat (LRR) family protein): acts upstream of or within, IC PMID:11751054
- AT4G03010 (RNI-like superfamily protein): acts upstream of or within, IC PMID:11751054
- AT4G13820 (Leucine-rich repeat (LRR) family protein): acts upstream of or within, IC PMID:11751054
- AT4G28380 (Leucine-rich repeat (LRR) family protein): acts upstream of or within, IC PMID:11751054
- AT5G12940 (Leucine-rich repeat (LRR) family protein): acts upstream of or within, IC PMID:11751054 | involved in, IEA
- AT5G15080 (Protein kinase superfamily protein): involved in, IMP PMID:34935965
- AT5G21090 (Leucine-rich repeat (LRR) family protein): acts upstream of or within, IC PMID:11751054
- AT5G23400 (Leucine-rich repeat (LRR) family protein): acts upstream of or within, IC PMID:11751054
- AT5G49750 (Leucine-rich repeat (LRR) family protein): acts upstream of or within, IC PMID:11751054
- AT5G61240 (Leucine-rich repeat (LRR) family protein): acts upstream of or within, IC PMID:11751054
- AT5G66330 (Leucine-rich repeat (LRR) family protein): acts upstream of or within, IC PMID:11751054
- ATMPK13 (Protein kinase superfamily protein): acts upstream of or within, IC PMID:12119167 | involved in, IEA
- ATMPK8 (Protein kinase superfamily protein): acts upstream of or within, IC PMID:12119167 | involved in, IEA
- CLV2 (Leucine-rich repeat (LRR) family protein): acts upstream of or within, TAS PMID:10521522 | involved in, IEA
- CLV3 (CLAVATA3): acts upstream of or within, IMP PMID:10915624
- CPK9 (calmodulin-domain protein kinase 9): acts upstream of or within, TAS PMID:12068094
- DRT100 (Leucine-rich repeat (LRR) family protein): acts upstream of or within, IC PMID:11751054
- EDM2 (ENHANCED DOWNY MILDEW 2): acts upstream of or within, IMP PMID:17253987
- GHR1 (Leucine-rich receptor-like protein kinase family protein): acts upstream of or within, IC PMID:11751054 | involved in, IEA
- GPRI1 (GBF's pro-rich region-interacting factor 1): acts upstream of or within, IEP PMID:19726569
- HFR1 (basic helix-loop-helix (bHLH) DNA-binding superfamily protein): acts upstream of or within, TAS PMID:10995393
- KAPP (kinase associated protein phosphatase): acts upstream of or within, IDA PMID:10072399 | involved in, IBA
- MAP18 (microtubule-associated protein 18): acts upstream of or within, TAS PMID:20061304
- MAPKKK17 (mitogen-activated protein kinase kinase kinase 17): involved in, ISS
- MAPKKK18 (mitogen-activated protein kinase kinase kinase 18): involved in, IDA PMID:26443375
- MPK1 (mitogen-activated protein kinase 1): acts upstream of or within, IC PMID:12119167
- MPK10 (MAP kinase 10): acts upstream of or within, IC PMID:12119167 | involved in, IEA
- MPK11 (MAP kinase 11): acts upstream of or within, IC PMID:12119167 | involved in, IEA
- MPK12 (mitogen-activated protein kinase 12): acts upstream of or within, IC PMID:12119167 | involved in, IEA
- MPK14 (mitogen-activated protein kinase 14): acts upstream of or within, IC PMID:12119167 | involved in, IEA
- MPK15 (MAP kinase 15): acts upstream of or within, IC PMID:12119167 | involved in, IEA
- MPK16 (mitogen-activated protein kinase 16): acts upstream of or within, IC PMID:12119167 | involved in, IEA
- MPK17 (MAP kinase 17): acts upstream of or within, IC PMID:12119167 | involved in, IEA
- MPK18 (mitogen-activated protein kinase 18): acts upstream of or within, IC PMID:12119167 | involved in, IEA
- MPK19 (MAP kinase 19): acts upstream of or within, IC PMID:12119167 | involved in, IEA
- MPK2 (mitogen-activated protein kinase homolog 2): acts upstream of or within, IC PMID:12119167 | involved in, IEA
- MPK20 (MAP kinase 20): acts upstream of or within, IC PMID:12119167 | involved in, IEA
- MPK3 (mitogen-activated protein kinase 3): acts upstream of or within, IC PMID:12119167 | involved in, IEA
- MPK4 (MAP kinase 4): acts upstream of or within, IC PMID:12119167 | involved in, IEA
- MPK5 (MAP kinase 5): acts upstream of or within, IC PMID:12119167 | involved in, IEA
- MPK6 (MAP kinase 6): acts upstream of or within, IC PMID:12119167 | involved in, IEA
- MPK7 (MAP kinase 7): acts upstream of or within, IC PMID:12119167 | involved in, IEA
- MPK9 (MAP kinase 9): acts upstream of or within, IC PMID:12119167 | involved in, IEA
- PGIP1 (polygalacturonase inhibiting protein 1): acts upstream of or within, IC PMID:11751054
- PGIP2 (polygalacturonase inhibiting protein 2): acts upstream of or within, IC PMID:11751054
- PIF3 (phytochrome interacting factor 3): acts upstream of or within, TAS PMID:9845368
- RIC7: acts upstream of or within, IC PMID:11751054
- RLP1 (receptor like protein 1): acts upstream of or within, IC PMID:11751054 | involved in, IEA
- RLP11 (receptor like protein 11): acts upstream of or within, IC PMID:11751054 | involved in, IEA
- RLP12 (receptor like protein 12): acts upstream of or within, IC PMID:11751054
- RLP13 (receptor like protein 13): acts upstream of or within, IC PMID:11751054 | involved in, IEA
- RLP14 (receptor like protein 14): acts upstream of or within, IC PMID:11751054 | involved in, IEA
- RLP15 (receptor like protein 15): acts upstream of or within, IC PMID:11751054 | involved in, IEA
- RLP16 (receptor like protein 16): acts upstream of or within, IC PMID:11751054 | involved in, IEA
- RLP19 (receptor like protein 19): acts upstream of or within, IC PMID:11751054 | involved in, IEA
- RLP2 (receptor like protein 2): acts upstream of or within, IC PMID:11751054 | involved in, IEA
- RLP20 (receptor like protein 20): acts upstream of or within, IC PMID:11751054 | involved in, IEA
- RLP21 (receptor like protein 21): acts upstream of or within, IC PMID:11751054 | involved in, IEA
- RLP22 (receptor like protein 22): acts upstream of or within, IC PMID:11751054 | involved in, IEA
- RLP23 (receptor like protein 23): acts upstream of or within, IC PMID:11751054 | involved in, IEA
- RLP24 (receptor like protein 24): acts upstream of or within, IC PMID:11751054 | involved in, IEA
- RLP25 (receptor like protein 25): acts upstream of or within, IC PMID:11751054 | involved in, IEA
- RLP26 (receptor like protein 26): acts upstream of or within, IC PMID:11751054 | involved in, IEA
- RLP27 (receptor like protein 27): acts upstream of or within, IC PMID:11751054 | involved in, IEA
- RLP28 (receptor like protein 28): acts upstream of or within, IC PMID:11751054 | involved in, IEA
- RLP3 (receptor like protein 3): acts upstream of or within, IC PMID:11751054 | involved in, IEA
- RLP30 (receptor like protein 30): acts upstream of or within, IC PMID:11751054 | involved in, IEA
- RLP31 (receptor like protein 31): acts upstream of or within, IC PMID:11751054 | involved in, IEA
- RLP32 (receptor like protein 32): acts upstream of or within, IC PMID:11751054 | involved in, IEA
- RLP33 (receptor like protein 33): acts upstream of or within, IC PMID:11751054
- RLP34 (receptor like protein 34): acts upstream of or within, IC PMID:11751054 | involved in, IEA
- RLP35 (receptor like protein 35): acts upstream of or within, IC PMID:11751054 | involved in, IEA
- RLP36 (receptor like protein 36): acts upstream of or within, IC PMID:11751054 | involved in, IEA
- RLP37 (receptor like protein 37): acts upstream of or within, IC PMID:11751054
- RLP38 (receptor like protein 38): acts upstream of or within, IC PMID:11751054 | involved in, IEA
- RLP39 (receptor like protein 39): acts upstream of or within, IC PMID:11751054 | involved in, IEA
- RLP4 (receptor like protein 4): acts upstream of or within, IC PMID:11751054
- RLP40 (receptor like protein 40): acts upstream of or within, IC PMID:11751054 | involved in, IEA
- RLP41 (receptor like protein 41): acts upstream of or within, IC PMID:11751054 | involved in, IEA
- RLP42 (receptor like protein 42): acts upstream of or within, IC PMID:11751054 | involved in, IEA
- RLP43 (receptor like protein 43): acts upstream of or within, IC PMID:11751054 | involved in, IEA
- RLP44 (receptor like protein 44): acts upstream of or within, IC PMID:11751054 | involved in, IEA
- RLP45 (receptor like protein 45): acts upstream of or within, IC PMID:11751054 | involved in, IEA
- RLP46 (receptor like protein 46): acts upstream of or within, IC PMID:11751054 | involved in, IEA
- RLP47 (receptor like protein 47): acts upstream of or within, IC PMID:11751054
- RLP48 (receptor like protein 48): acts upstream of or within, IC PMID:11751054 | involved in, IEA
- RLP50 (receptor like protein 50): acts upstream of or within, IC PMID:11751054 | involved in, IEA
- RLP51 (receptor like protein 51): acts upstream of or within, IC PMID:11751054
- RLP52 (receptor like protein 52): acts upstream of or within, IC PMID:11751054
- RLP53 (receptor like protein 53): acts upstream of or within, IC PMID:11751054 | involved in, IEA
- RLP54 (receptor like protein 54): acts upstream of or within, IC PMID:11751054 | involved in, IEA
- RLP56 (receptor like protein 56): acts upstream of or within, IC PMID:11751054 | involved in, IEA
- RLP57 (receptor like protein 57): acts upstream of or within, IC PMID:11751054 | involved in, IEA
- RLP6 (receptor like protein 6): acts upstream of or within, IC PMID:11751054 | involved in, IEA
- RLP7 (receptor like protein 7): acts upstream of or within, IC PMID:11751054 | involved in, IEA
- RLP9 (receptor like protein 9): acts upstream of or within, IC PMID:11751054 | involved in, IEA
- ROC1 (rotamase CYP 1): acts upstream of or within, ISS PMID:9426607
- ROC2 (rotamase cyclophilin 2): acts upstream of or within, ISS PMID:9426607
- ROC3 (rotamase CYP 3): acts upstream of or within, ISS PMID:9426607
- ROC4 (rotamase CYP 4): acts upstream of or within, ISS PMID:9426607
- ROC5 (rotamase cyclophilin 5): acts upstream of or within, ISS PMID:9426607
- SUB (Leucine-rich repeat protein kinase family protein): acts upstream of or within, IC PMID:11751054 | involved in, IBA
- TMK1 (transmembrane kinase 1): acts upstream of or within, IDA PMID:8224199 | involved in, IMP PMID:38128538; IBA
- TMM (Leucine-rich repeat (LRR) family protein): acts upstream of or within, IC PMID:11751054
- WOX4 (WUSCHEL related homeobox 4): acts upstream of or within, IEP PMID:20729381

Genes annotated directly: involved in, IEA; IBA (46):
- AT1G09665 (Toll-Interleukin-Resistance (TIR) domain family protein)
- AT1G57630 (Toll-Interleukin-Resistance (TIR) domain family protein)
- AT1G57670 (Toll-Interleukin-Resistance (TIR) domain family protein)
- AT1G57830 (Toll-Interleukin-Resistance (TIR) domain family protein)
- AT1G57850 (Toll-Interleukin-Resistance (TIR) domain family protein)
- AT1G60320 (Toll-Interleukin-Resistance (TIR) domain family protein)
- AT1G72920 (Toll-Interleukin-Resistance (TIR) domain family protein)
- AT2G03030 (Toll-Interleukin-Resistance (TIR) domain family protein)
- AT2G03300 (Toll-Interleukin-Resistance (TIR) domain family protein)
- AT2G17055 (Toll-Interleukin-Resistance (TIR) domain family protein)
- AT2G20142 (Toll-Interleukin-Resistance (TIR) domain family protein)
- AT2G32140 (transmembrane receptor)
- AT4G04110 (Toll-Interleukin-Resistance (TIR) domain family protein)
- AT4G11340 (Disease resistance protein (TIR-NBS-LRR class) family)
- AT4G19910 (Toll-Interleukin-Resistance (TIR) domain family protein)
- AT4G19920 (Toll-Interleukin-Resistance (TIR) domain family protein)
- AT4G19925 (Toll-Interleukin-Resistance (TIR) domain family protein)
- AT4G23510 (Disease resistance protein (TIR-NBS-LRR class) family)
- AT4G23515 (Toll-Interleukin-Resistance (TIR) domain family protein)
- AT5G38344 (Toll-Interleukin-Resistance (TIR) domain family protein)
- AT5G44910 (Toll-Interleukin-Resistance (TIR) domain family protein)
- AT5G44920 (Toll-Interleukin-Resistance (TIR) domain family protein)
- AT5G45220 (Disease resistance protein (TIR-NBS-LRR class) family)
- CIPK12 (CBL-interacting protein kinase 12)
- CIPK13 (CBL-interacting protein kinase 13)
- CIPK15 (CBL-interacting protein kinase 15)
- CIPK16 (CBL-interacting protein kinase 16)
- CIPK18 (CBL-interacting protein kinase 18)
- CIPK19 (CBL-interacting protein kinase 19)
- CIPK2 (CBL-interacting protein kinase 2)
- CIPK20 (CBL-interacting protein kinase 20)
- CIPK22 (CBL-interacting Serine/Threonine-kinase)
- CIPK25 (CBL-interacting protein kinase 25)
- CIPK3 (CBL-interacting protein kinase 3)
- CIPK5 (CBL-interacting protein kinase 5)
- CIPK9 (CBL-interacting protein kinase 9)
- CKI1
- PP2-A5 (phloem protein 2 A5)
- PP2-A6 (phloem protein 2-A6)
- PP2-A7 (phloem protein 2-A7)
- PP2-A8 (phloem protein 2-A8)
- SIP1
- SIP3 (SOS3-interacting protein 3)
- SIP4 (SOS3-interacting protein 4)
- SR1
- TIR (toll/interleukin-1 receptor-like protein)

Genes annotated directly: involved in, IBA (282):
ARAC1, ARAC5, ARAC9, ARCK1, AT1G01450, AT1G11280, AT1G11300, AT1G11303, AT1G11330, AT1G11340, AT1G11410, AT1G18030, AT1G18160, AT1G18610, AT1G22290, AT1G22930, AT1G24650, AT1G28390, AT1G33260, AT1G34750, AT1G48040, AT1G49730, AT1G52310, AT1G54540, AT1G55200,
AT1G61360, AT1G61370, AT1G61390, AT1G61400, AT1G61420, AT1G61430, AT1G61440, AT1G61460, AT1G61475, AT1G61480, AT1G61490, AT1G61500, AT1G61550, AT1G61610, AT1G65690, AT1G66460, AT1G67520, AT1G67890, AT1G70740, AT1G73660, AT1G74150, AT1G77280, AT1G78200, AT1G78530, AT1G80640,
AT2G01820, AT2G05060, AT2G18530, AT2G23950, AT2G24360, AT2G25070, AT2G25760, AT2G31010, AT2G34290, AT2G40500, AT2G40560, AT2G40580, AT2G41910, AT2G41920, AT2G41930, AT2G42550, AT2G42640, AT2G43850, AT3G01490, AT3G03940, AT3G06270, AT3G06620, AT3G06630, AT3G06640, AT3G13670,
AT3G13690, AT3G15260, AT3G15890, AT3G16560, AT3G17250, AT3G19300, AT3G22750, AT3G23750, AT3G45670, AT3G45790, AT3G46140, AT3G46160, AT3G46930, AT3G50720, AT3G50730, AT3G51470, AT3G51990, AT3G58760, AT3G59830, AT3G61160, AT3G62260, AT4G00960, AT4G03230, AT4G08800, AT4G09150,
AT4G10390, AT4G11900, AT4G14780, AT4G18950, AT4G19045, AT4G23050, AT4G24480, AT4G27290, AT4G27300, AT4G31170, AT4G31860, AT4G32000, AT5G01850, AT5G07140, AT5G10290, AT5G11020, AT5G12090, AT5G18190, AT5G20430, AT5G20440, AT5G23170, AT5G27510, AT5G27790, AT5G40540, AT5G42440,
AT5G45780, AT5G46080, AT5G49470, AT5G50000, AT5G50180, AT5G53140, AT5G58950, AT5G60080, AT5G60090, AT5G63710, AT5G63940, AT5G65240, AT5G66710, ATN1, ATSK12, B120, CDC2, CDKB1;1, CDKB1;2, CDKB2;1, CDKB2;2, CES101, CK1, ckl10, ckl12,
CKL13, CKL2, ckl3, ckl4, ckl5, CKL6, ckl7, ckl8, CRK10, CRK11, CRK12, CRK13, CRK14, CRK15, CRK16, CRK18, CRK19, CRK20, CRK21, CRK22, CRK23, CRK24, CRK25, CRK26, CRK27,
CRK28, CRK29, CRK30, CRK31, CRK32, CRK33, CRK34, CRK36, CRK37, CRK38, CRK39, CRK4, CRK40, CRK41, CRK5, CRK6, CRK7, CRK8, CRLK1, CRLK2, CTR1, DBP1, DSPTP1, EDR1, EMB1290,
GF14 PHI, GRF1, GRF10, GRF11, GRF12, GRF13, GRF2, GRF3, GRF5, GRF6, GRF7, GRF8, GRF9, HT1, IMPL1, MAPKKK13, MAPKKK14, MAPKKK15, MAPKKK16, MAPKKK19, MAPKKK20, MEK1, MKK10, MKK2, MKK6,
MKK7, MKK8, MKK9, MKP2, MOB1-like, NCRK, NIK1, NIK2, NIK3, NP1, NP2, NP3, PAPP2C, PERK10, PERK8, PERK9, PLL1, PLL2, PLL3, PLL4, PLL5, POL, PP2CG1, RAC10, RAC2,
RAC3, RAC6, RK1, RK2, RK3, RKF3, ROP1, ROP10, ROP2, ROP9, SARK, SD1-13, SD1-29, SK 11, SK13, SK32, SK41, SK42, SRF1, SRF2, SRF3, SRF4, SRF5, SRF6, SRF7,
SRF8, STY17, STY46, STY8, TAP38, VIK, VTC4

Genes annotated directly: involved in, IEA (271):
RPP5, AT2G40116, AT3G21650, RGF1, AT4G38690, CLE9, AT1G72860, AT5G45240, AT5G22690, AT5G40090, AT4G23440, SCRL22, AT4G19520, AT1G31670, PHYE, SCRL15, AT1G72910, PSK5, AT1G63860, PR1, PHYD, AT1G51270, XLG2, AT3G54930, SCRL3,
SCRL14, AT2G23440, AT5G17680, AT4G36140, AT1G17610, AT3G51560, SCRL18, AT1G16950, PSK6, AT4G16930, TTR1, AT5G66816, LAZ5, SHB, ERS2, CLL1, PLC9, SCRL23, AT5G45060, SCRL25, PSK1, AT1G08340, AT4G36945, RGF2, AT1G72870,
AT5G46490, CIPK1, AT5G46510, RPP27, AT5G66815, PSK3, AT1G56520, HK1, DGK2, SCRL19, AT5G17970, DAR4, AT5G45000, AT1G80133, DGK1, DGK7, AT1G29290, GP ALPHA 1, AT4G19530, ATB' ALPHA, SCRL2, AT5G44900, SCRA, AT5G18370, SCRL5,
SHA, TMAC2, AT5G46260, RGF4, AT3G26020, RRS1, PSK4, AT5G25510, SCRL9, ROPGAP3, AT5G48780, PLC1, AT1G27170, AT3G44670, AT2G17060, DGK3, CIPK23, AT5G22400, AT3G04210, AFP3, CLL2, SCRL1, SCRL17, AT1G13460, AT1G52900,
REN1, AT5G51630, AT2G31335, RGF9, AT1G63730, AT4G03100, AT5G46270, AT2G23445, PLC2, AT3G23123, AT4G19510, HK5, CLE10, AT1G06137, AT1G49740, AT1G31540, AT1G56540, AT1G65850, TAO1, SCRL27, SNC1, AT1G49800, AT4G16940, AT4G34920, RPP1,
EPF1, CEP10, AT2G22942, AT2G17050, AT3G55940, AT1G63870, NINJA, SCRL28, RLM3, RGF6, AT3G51570, AT2G40530, AT1G72900, PSK2, AT1G69550, AT5G46450, CEP8, AT1G59835, RGF7, CIPK26, AT5G46520, ATB' DELTA, AT5G41540, AT5G41550, AT5G10020,
RLP18, DGK5, AT1G27180, AT3G44400, AT5G41740, AT4G34930, EIN4, AFP2, AFP1, AT5G61530, AT5G12150, ETR2, EPF2, SCRL12, CEP7, PHYA, AT4G09430, ATB' GAMMA, AT5G49140, AT2G16870, PLC4, AT4G14370, AT4G16960, AT1G72890, WRKY19,
AT5G38850, AT5G18350, AT1G72940, AT4G12010, AT3G04220, SCRL16, AT5G18360, XLG1, AT4G19500, SCRL8, SOS2, RGF5, RGF3, WOL, AT1G71866, AT4G37810, AT1G63740, SCRL11, AT5G19390, SCRL13, AT5G45230, AT1G63750, MHK, SCRL24, ERS1,
AT4G19110, AT3G11490, SCRL4, RPS4, AT3G50610, CSA1, CIPK21, AT2G35612, ETR1, SCRL21, RPS6, AT1G72840, SCRL6, AT3G25505, RLP9B, SCRL20, AT5G40910, AT3G50925, WRR4, SCRL26, DGK4, AT5G11250, AT1G13680, HK2, RLM1,
AT5G48770, PLC5, AT1G66090, AT4G11170, AT4G09420, RGF8, AT4G16920, ATB' BETA, AT1G17600, FLS2, AT4G08450, AT4G36150, DGK6, HK3, AT5G41750, AT3G44630, AT5G45210, CIPK8, AT1G63880, GCR1, AT5G45200, ABI5, SCRL7, AT1G61105, XLG3,
PLC8, CIPK17, AT5G56220, AT5G58120, AT5G45430, AT5G38340, CHAL, IMK2, SCRL10, AT3G07255, CIPK7, PHYB, AT1G72850, AGB1, AT4G16900, AT5G36930, RPP4, AT2G27060, AT1G72950, CIPK4, AT5G40100

Genes annotated directly: involved in, IBA; IEA (7):
- AT5G57610 (kinase superfamily with octicosapeptide/Phox/Bem1p domain-containing protein)
- AT1G04700 (PB1 domain-containing protein tyrosine kinase)
- MKK4 (mitogen-activated protein kinase kinase 4)
- AT3G46920 (kinase superfamily with octicosapeptide/Phox/Bem1p domain-containing protein)
- AT1G16270 (kinase superfamily with octicosapeptide/Phox/Bem1p domain-containing protein)
- MKK5 (MAP kinase kinase 5)
- AT3G24715 (kinase superfamily with octicosapeptide/Phox/Bem1p domain-containing protein)
